# neurodevelopmental disorder with intellectual, visual, and language impairment

Organism: Saccharomyces cerevisiae S288C
Source: Alliance of Genome Resources disease annotations
Evidence codes: IEA electronic annotation

An autosomal dominant intellectual developmental disorder that is characterized by these cardinal features as well as motor delay, seizures, microcephaly, and dysmorphic features and that has material basis in heterozygous mutation in the PIP5K1C gene on chromosome 19p13.

Associated genes (1):
- MSS4 (1-phosphatidylinositol-4-phosphate 5-kinase): implicated via orthology, IEA based on PIP5K1C (Hsa)

Identifier: DOID:0081466
Parent terms: is a autosomal dominant intellectual developmental disorder
